Organism: Homo sapiens
Source: GenCC gene-disease validity submissions

Genes (1):
- WNT7A (Wnt family member 7A): supportive (autosomal recessive, Orphanet) PMID:23266637 PMID:23922166; strong (autosomal recessive, PanelApp Australia) PMID:16826533 PMID:19012338

Disease: phocomelia, Schinzel type
Identifier: MONDO:0010164
